decreased bone trabecula number
Mus musculus (genes given as human orthologs), Harmonizome dataset MPO Gene-Phenotype Associations

decreased number of intersecting plates and spicules in cancellous bone which form a meshwork of intercommunicating spaces filled with blood vessels and marrow; in mature bone, the trabeculae are aligned in parallel with the lines of major compressive or tensile force (Mammalian Phenotype Ontology, MP_0010869)

Link: http://www.informatics.jax.org/searches/Phat.cgi?id=MP:0010869
Set type: phenotype
Association: gene-phenotype associations from phenotyping studies of knockout mice
Measurement: association by various assays depending on phenotype

Genes (40):
- ABCB4 (ATP binding cassette subfamily B member 4)
- ABHD5 (abhydrolase domain containing 5, lysophosphatidic acid acyltransferase)
- ADIPOQ (adiponectin, C1Q and collagen domain containing)
- AKR1A1 (aldo-keto reductase family 1 member A1)
- CCN3 (cellular communication network factor 3)
- CEBPB (CCAAT enhancer binding protein beta)
- CHSY1 (chondroitin sulfate synthase 1)
- CLDN18 (claudin 18)
- CLEC2D (C-type lectin domain family 2 member D)
- CNOT3 (CCR4-NOT transcription complex subunit 3)
- COL1A2 (collagen type I alpha 2 chain)
- COL2A1 (collagen type II alpha 1 chain)
- CTHRC1 (collagen triple helix repeat containing 1)
- EIF4E3 (eukaryotic translation initiation factor 4E family member 3)
- FBLIM1 (filamin binding LIM protein 1)
- FBN1 (fibrillin 1)
- FIG4 (FIG4 phosphoinositide 5-phosphatase)
- FZD9 (frizzled class receptor 9)
- GALC (galactosylceramidase)
- IL10 (interleukin 10)
- INPP5D (inositol polyphosphate-5-phosphatase D)
- JAK1 (Janus kinase 1)
- LMNA (lamin A/C)
- MCPH1 (microcephalin 1)
- MGP (matrix Gla protein)
- MIGA2 (mitoguardin 2)
- NACA (nascent polypeptide associated complex subunit alpha)
- NLRP3 (NLR family pyrin domain containing 3)
- PHF20 (PHD finger protein 20)
- RASSF2 (Ras association domain family member 2)
- ROR2 (ROR family WNT receptor 2)
- RPS6KA3 (ribosomal protein S6 kinase A3)
- SH3BP2 (SH3 domain binding protein 2)
- SLC39A14 (solute carrier family 39 member 14)
- SMPD3 (sphingomyelin phosphodiesterase 3)
- SUCO (SUN domain containing ossification factor)
- TMEM119 (transmembrane protein 119)
- TWSG1 (twisted gastrulation BMP signaling modulator 1)
- WWOX (WW domain containing oxidoreductase)
- XYLT1 (xylosyltransferase 1)
